Organism: Caenorhabditis elegans
Source: WormBase anatomy annotations

Genes expressed here (5):
- ceh-13 (Homeobox protein ceh-13): WBPaper00002941; WBPaper00003508
- egl-18 (Putative transcription factor egl-18): WBPaper00004833
- elt-6 (Transcription factor elt-6): WBPaper00004833
- hcp-3 (Histone H3-like centromeric protein hcp-3): uncertain, WBPaper00005281
- nhr-2 (Nuclear hormone receptor family member nhr-2): WBPaper00040986 | uncertain, WBPaper00002779

Genes expressed here: WBPaper00040986 (15):
- sea-1 (T-box transcription factor 18)
- hlh-26 (Helix-loop-helix protein 26)
- his-72 (Histone H3.3 type 2)
- tbx-38 (T-box protein 38)
- ref-1 (Regulator of fusion ref-1)
- sdz-28 (BTB domain-containing protein)
- pes-1 (Forkhead box protein pes-1)
- aptf-4 (Transcription factor aptf-4)
- B0310.2 (C2H2-type domain-containing protein;Putative zinc finger protein B0310.2)
- lsy-27 (Zinc finger protein lsy-27)
- skr-8 (Skp1-related protein)
- hmg-11 (HMG)
- tbx-37 (T-box protein 37)
- F38C2.7 (C3H1-type domain-containing protein)
- tbx-11 (Putative T-box protein 11)

Structure: ABarapa
embryonic cell
Identifier: WBbt:0006328
Parent terms: is a embryonic cell
